DG(20:1n9/0:0/20:4n6)
Homo sapiens, Harmonizome dataset HMDB Metabolites of Enzymes

Link: http://www.hmdb.ca/metabolites/HMDB56224
Set type: metabolite
Association: protein-metabolite associations by manual literature curation
Measurement: association by literature curation

Genes (108):
- PLCD1 (phospholipase C delta 1)
- AGK (acylglycerol kinase)
- CDS2 (CDP-diacylglycerol synthase 2)
- PLCB2 (phospholipase C beta 2)
- SLC27A1 (solute carrier family 27 member 1)
- CEL (carboxyl ester lipase)
- PLCD3 (phospholipase C delta 3)
- AWAT2 (acyl-CoA wax alcohol acyltransferase 2)
- PRKCB (protein kinase C beta)
- UNC13A (unc-13 homolog A)
- PNLIP (pancreatic lipase)
- PLPP2 (phospholipid phosphatase 2)
- DGKA (diacylglycerol kinase alpha)
- PRKCD (protein kinase C delta)
- MOGAT3 (monoacylglycerol O-acyltransferase 3)
- DGKI (diacylglycerol kinase iota)
- PLCH2 (phospholipase C eta 2)
- PRKCI (protein kinase C iota)
- CDS1 (CDP-diacylglycerol synthase 1)
- TRPC3 (transient receptor potential cation channel subfamily C member 3)
- RASGRP4 (RAS guanyl releasing protein 4)
- KSR2 (kinase suppressor of ras 2)
- PLPP3 (phospholipid phosphatase 3)
- PRKD2 (protein kinase D2)
- LIPG (lipase G, endothelial type)
- TNS2 (tensin 2)
- RASGRP2 (RAS guanyl releasing protein 2)
- PLCZ1 (phospholipase C zeta 1)
- PNPLA4 (patatin like domain 4, phospholipase and triacylglycerol lipase)
- MOGAT1 (monoacylglycerol O-acyltransferase 1)
- ARHGEF2 (Rho/Rac guanine nucleotide exchange factor 2)
- DGKH (diacylglycerol kinase eta)
- PRKD3 (protein kinase D3)
- ARHGEF28 (Rho guanine nucleotide exchange factor 28)
- ROCK2 (Rho associated coiled-coil containing protein kinase 2)
- PLCD4 (phospholipase C delta 4)
- DGKE (diacylglycerol kinase epsilon)
- PNPLA2 (patatin like domain 2, triacylglycerol lipase)
- PNLIPRP2 (pancreatic lipase related protein 2 (gene/pseudogene))
- PRKCH (protein kinase C eta)
- LIPE (lipase E, hormone sensitive type)
- PRKCE (protein kinase C epsilon)
- SGMS2 (sphingomyelin synthase 2)
- PNLIPRP3 (pancreatic lipase related protein 3)
- CDC42BPB (CDC42 binding protein kinase beta)
- LPL (lipoprotein lipase)
- ROCK1 (Rho associated coiled-coil containing protein kinase 1)
- SGMS1 (sphingomyelin synthase 1)
- ARHGAP45 (Rho GTPase activating protein 45)
- DGKD (diacylglycerol kinase delta)
- PGS1 (phosphatidylglycerophosphate synthase 1)
- TRPC7 (transient receptor potential cation channel subfamily C member 7)
- KSR1 (kinase suppressor of ras 1)
- CDC42BPA (CDC42 binding protein kinase alpha)
- DAGLB (diacylglycerol lipase beta)
- CDC42BPG (CDC42 binding protein kinase gamma)
- PCYT1A (phosphate cytidylyltransferase 1A, choline)
- RAPGEF2 (Rap guanine nucleotide exchange factor 2)
- DGKG (diacylglycerol kinase gamma)
- PLCB1 (phospholipase C beta 1)
- AWAT1 (acyl-CoA wax alcohol acyltransferase 1)
- PLCB3 (phospholipase C beta 3)
- DGKB (diacylglycerol kinase beta)
- PLEKHM1 (pleckstrin homology and RUN domain containing M1)
- UNC13C (unc-13 homolog C)
- MYO9B (myosin IXB)
- PRKCZ (protein kinase C zeta)
- PLCH1 (phospholipase C eta 1)
- DGAT2 (diacylglycerol O-acyltransferase 2)
- DEF8 (differentially expressed in FDCP 8 homolog)
- PLEKHM3 (pleckstrin homology domain containing M3)
- CHPT1 (choline phosphotransferase 1)
- MOGAT2 (monoacylglycerol O-acyltransferase 2)
- TRPC6 (transient receptor potential cation channel subfamily C member 6)
- DAGLA (diacylglycerol lipase alpha)
- BRAF (B-Raf proto-oncogene, serine/threonine kinase)
- UNC13B (unc-13 homolog B)
- DGKQ (diacylglycerol kinase theta)
- DGKK (diacylglycerol kinase kappa)
- GMIP (GEM interacting protein)
- PLCG1 (phospholipase C gamma 1)
- CIT (citron rho-interacting serine/threonine kinase)
- DGAT2L6 (diacylglycerol O-acyltransferase 2 like 6)
- GAL3ST1 (galactose-3-O-sulfotransferase 1)
- PNLIPRP1 (pancreatic lipase related protein 1)
- PLCG2 (phospholipase C gamma 2)
- ARAF (A-Raf proto-oncogene, serine/threonine kinase)
- PLCE1 (phospholipase C epsilon 1)
- DGAT1 (diacylglycerol O-acyltransferase 1)
- VAV2 (vav guanine nucleotide exchange factor 2)
- PRKD1 (protein kinase D1)
- PRKCA (protein kinase C alpha)
- PNPLA3 (patatin like domain 3, 1-acylglycerol-3-phosphate O-acyltransferase)
- RAF1 (Raf-1 proto-oncogene, serine/threonine kinase)
- PRKCG (protein kinase C gamma)
- AKAP13 (A-kinase anchoring protein 13)
- STAC3 (SH3 and cysteine rich domain 3)
- PLCB4 (phospholipase C beta 4)
- VAV3 (vav guanine nucleotide exchange factor 3)
- PRKCQ (protein kinase C theta)
- PITPNM1 (phosphatidylinositol transfer protein membrane associated 1)
- CDIPT (CDP-diacylglycerol--inositol 3-phosphatidyltransferase)
- PLPP1 (phospholipid phosphatase 1)
- ARHGAP29 (Rho GTPase activating protein 29)
- LIPF (lipase F, gastric type)
- RASSF1 (Ras association domain family member 1)
- RASGRP1 (RAS guanyl releasing protein 1)
- LIPC (lipase C, hepatic type)
